Organism: Homo sapiens
Source: Gene Ontology annotations
Aspect: biological process
Evidence codes: IEA electronic annotation; ISS sequence or structural similarity

Genes annotated directly (2):
- F2R (coagulation factor II thrombin receptor): involved in, ISS; IEA
- PDE1C (phosphodiesterase 1C): involved in, ISS; IEA

GO term: negative regulation of renin secretion into blood stream
Any process that stops, prevents or reduces the frequency, rate or extent of renin secretion into blood stream.
Identifier: GO:1900134
Synonyms: down regulation of renin release into blood stream; down regulation of renin secretion into blood stream; down-regulation of renin release into blood stream; down-regulation of renin secretion into blood stream; downregulation of renin release into blood stream; downregulation of renin secretion into blood stream
Parent terms: is a negative regulation of protein secretion; is a regulation of renin secretion into blood stream
Regulates: negatively regulates renin secretion into blood stream
